Organism: Drosophila melanogaster
Source: Gene Ontology annotations
Aspect: cellular component
Evidence codes: HDA high-throughput direct assay; IDA direct assay

Genes annotated directly (18):
- CG32066 (uncharacterized protein): located in, HDA PMID:25294944
- fra (frazzled): located in, HDA PMID:25294944
- Spn27A (Serpin 27A): located in, IDA PMID:14667416
- Cda4 (Chitin deacetylase-like 4): located in, HDA PMID:25294944
- dsx-c73A (doublesex cognate 73A): located in, HDA PMID:25294944
- babos (babos): located in, HDA PMID:25294944
- flz (filzig): located in, HDA PMID:25294944
- CtsF (Cathepsin F): located in, HDA PMID:25294944
- gd (gastrulation-defective): is active in, IDA PMID:22578419 | located in, IDA PMID:11296245
- dally (division abnormally delayed): located in, HDA PMID:25294944
- ndl (nudel): located in, IDA PMID:9735365
- dlp (dally-like): located in, HDA PMID:25294944
- Meltrin (meltrin): located in, HDA PMID:25294944
- Sdc (Syndecan): located in, HDA PMID:25294944
- CtsB (Cathepsin B): located in, HDA PMID:25294944
- sdk (sidekick): located in, HDA PMID:25294944
- ea (easter): located in, IDA PMID:1425342
- kuz (kuzbanian): located in, HDA PMID:25294944

GO term: perivitelline space
The space between the membrane of an oocyte and a surrounding membranous structure (zona pellucida or perivitelline membrane).
Identifier: GO:0098595
Parent terms: is a cellular anatomical structure; part of extracellular region
